GO term: prospore membrane leading edge
Species: Schizosaccharomyces pombe
Database: Gene Ontology annotations
Description: The region of the prospore membrane that extends to surround the spore nucleus; coated with specific proteins that are thought to play a role in prospore membrane organization.
Identifier: GO:0070056
Synonyms: forespore membrane leading edge
Parent terms: is a membrane; part of prospore membrane
Aspect: cellular component
Evidence codes: IDA direct assay

Genes annotated directly (3):
- meu14 (sporulation specific PIL domain protein Meu14): is active in, IDA PMID:12759375
- psy1 (plasma membrane SNARE Psy1): is active in, IDA (existence overlaps meiosis II cell cycle phase) PMID:11739793; IDA (existence overlaps meiosis II cell cycle phase) PMID:18550796
- spo3 (sporulation protein Spo3): is active in, IDA (existence overlaps meiosis II cell cycle phase) PMID:11739793
